Organism: Mus musculus
Source: miEAA, miRTarBase mature

microRNAs (4):
mmu-miR-26a-5p, mmu-miR-301b-3p, mmu-miR-7b-5p, mmu-miR-9-5p

microRNA set: Gria4
